GO term: pituitary adenylate cyclase activating polypeptide activity
Species: Xenopus tropicalis
Database: Gene Ontology annotations
Description: The action characteristic of pituitary adenylate cyclase activating polypeptide, a peptide produced in the hypothalamus that binds to receptors to exert pleiotropic effects including control of neurotransmitter release, vasodilation, bronchodilation, activation of intestinal motility, increase in insulin and histamine secretion, immune modulation, and stimulation of cell proliferation and differentiation.
Identifier: GO:0016521
Synonyms: pituitary adenylyl cyclase activating polypeptide activity
Parent terms: is a hormone activity
Aspect: molecular function
Evidence codes: IBA biological aspect of ancestor

Genes annotated directly (1):
- adcyap1 (adenylate cyclase activating polypeptide 1 (pituitary)): enables, IBA
